GlyGen Glycosylated Proteins
Organism: Homo sapiens
Source: Harmonizome
Proteins glycosylated by saccharide ligands from glycosylation site citations

## G61207RZ
Genes: CD59, PSAP

## G80920TO
Genes: CDH5

## G59970QL
Genes: CGA, CGB3, SELPLG, SPN

## G56087PR
Genes: CD59, PTGDS, UMOD

## G64271PC
Genes: ORM2

## G44753VC
Genes: APOD, HP, ORM1, ORM2

## G85196QC
Genes: MMP1

## G19385TO
Genes: FMOD, LUM, MPZ

## G75896PD
Genes: RHO

## G62785VB
Genes: APOB

## G68698AP
Genes: ACE2, IGHD, IGHE, KLK3, LTF

## G19490DN
Genes: PTPRC

## G40906DZ
Genes: ORM2

## G61886WA
Genes: ITIH2

## G57449OF
Genes: LTF

## G82811EP
Genes: UMOD

## G61855PQ
Genes: IGHG1, IGHG4, TMTC3

## G54505OS
Genes: EGFR

## G03481FE
Genes: VWF

## G79982IL
Genes: APOB

## G81128KB
Genes: CLU

## G33282QL
Genes: NAGA

## G49084LP
Genes: PTGDS, UMOD

## G79939YZ
Genes: IGHE, ITIH4, KLK3, PROC

## G61889LW
Genes: MUC2

## G57955DP
Genes: UMOD

## G76136FD
Genes: MMP1, PROC

## G69237TO
Genes: PTGDS

## G50489VC
Genes: EPO, ITGA5, ITGB1

## G61884GF
Genes: KLK3, PSAP

